Organism: Homo sapiens
Source: Gene Ontology annotations
Aspect: biological process
Evidence codes: IBA biological aspect of ancestor; IEA electronic annotation; ISS sequence or structural similarity; TAS traceable author statement

Genes annotated directly (6):
- CPLX1 (complexin 1): involved in, IBA; IEA
- CPLX2 (complexin 2): involved in, IBA; IEA
- CPLX3 (complexin 3): involved in, IBA; IEA
- CPLX4 (complexin 4): involved in, IBA
- RAB3A (RAB3A, member RAS oncogene family): involved in, ISS (occurs in hippocampal neuron); IEA
- STXBP1 (syntaxin binding protein 1): involved in, TAS PMID:15217342

Further genes annotated to more specific terms (15):
SYT1, RPH3AL, SYT8, SYT11, SYT13, SYT2, PRRT2, SYT5, SYT9, DOC2A, SYT7, RIMBP2, RPH3A, SYT4, DOC2B

GO term: regulation of synaptic vesicle fusion to presynaptic active zone membrane
Any process that modulates the frequency, rate or extent of synaptic vesicle fusion to the presynaptic membrane.
Identifier: GO:0031630
Synonyms: regulation of synaptic vesicle fusion to pre-synaptic membrane; regulation of synaptic vesicle fusion to presynaptic membrane
Parent terms: is a regulation of vesicle fusion; is a regulation of synaptic vesicle membrane organization
Regulates: regulates synaptic vesicle fusion to presynaptic active zone membrane
Child terms with annotated genes: positive regulation of synaptic vesicle fusion to presynaptic active zone membrane (14); regulation of calcium-dependent activation of synaptic vesicle fusion (3)
